# mmu-miR-185-5p

Organism: Mus musculus
Source: Enrichr library miRTarBase 2017
Set type: experimentally supported targets of a microRNA
Resource: http://mirtarbase.mbc.nctu.edu.tw/

Genes (75):
- ACSM2A
- Adam11 (a disintegrin and metallopeptidase domain 11)
- Agpat5 (1-acylglycerol-3-phosphate O-acyltransferase 5)
- Ap1s3 (adaptor-related protein complex AP-1, sigma 3)
- Ap3s2 (adaptor-related protein complex 3, sigma 2 subunit)
- Ark2c (arkadia (RNF111) C-terminal like ring finger ubiquitin ligase 2C)
- Armc2 (armadillo repeat containing 2)
- Atp2b2 (ATPase, Ca++ transporting, plasma membrane 2)
- C12ORF66
- C15ORF41
- C16ORF91
- C1ORF21
- C6ORF120
- Cd200 (CD200 molecule)
- Cmtm6 (CKLF-like MARVEL transmembrane domain containing 6)
- Cpeb3 (cytoplasmic polyadenylation element binding protein 3)
- Creld1 (cysteine-rich with EGF-like domains 1)
- Ctnnb1 (catenin beta 1)
- Ddr2 (discoidin domain receptor family, member 2)
- Dkk1 (dickkopf WNT signaling pathway inhibitor 1)
- Dlc1 (deleted in liver cancer 1)
- Dusp7 (dual specificity phosphatase 7)
- Edem2 (ER degradation enhancer, mannosidase alpha-like 2)
- Ephb2 (Eph receptor B2)
- Fam161b (family with sequence similarity 161, member B)
- Fam171a1 (family with sequence similarity 171, member A1)
- Fgf10 (fibroblast growth factor 10)
- Fgf13 (fibroblast growth factor 13)
- Fmo5 (flavin containing monooxygenase 5)
- Frem2 (Fras1 related extracellular matrix protein 2)
- Gadl1 (glutamate decarboxylase-like 1)
- Gal3st3 (galactose-3-O-sulfotransferase 3)
- Hoxc8 (homeobox C8)
- Ifi204 (interferon activated gene 204)
- Kcnj10 (potassium inwardly-rectifying channel, subfamily J, member 10)
- Kcnk3 (potassium channel, subfamily K, member 3)
- Kdm6b (KDM1 lysine (K)-specific demethylase 6B)
- KIAA0408
- Lpar3 (lysophosphatidic acid receptor 3)
- Lrrc10b (leucine rich repeat containing 10B)
- Lyrm7 (LYR motif containing 7)
- Matcap1 (microtubule associated tyrosine carboxypeptidase 1)
- Mro (maestro)
- Myo5a (myosin VA)
- Nf2 (neurofibromin 2)
- Nfat5 (nuclear factor of activated T cells 5)
- Nhlrc1 (NHL repeat containing 1)
- Nhsl2 (NHS like 2)
- Oxtr (oxytocin receptor)
- Padi2 (peptidyl arginine deiminase, type II)
- Ppargc1a (peroxisome proliferative activated receptor, gamma, coactivator 1 alpha)
- Prkcb (protein kinase C, beta)
- Prrx1 (paired related homeobox 1)
- Psme3 (proteaseome (prosome, macropain) activator subunit 3 (PA28 gamma, Ki))
- Rab5b (RAB5B, member RAS oncogene family)
- Rgs20 (regulator of G-protein signaling 20)
- Rnf150 (ring finger protein 150)
- Rnf152 (ring finger protein 152)
- Rorb (RAR-related orphan receptor beta)
- Runx3 (runt related transcription factor 3)
- Ryr2 (ryanodine receptor 2, cardiac)
- Samhd1 (SAM domain and HD domain, 1)
- Septin9 (septin 9)
- Setd7 (SET domain containing (lysine methyltransferase) 7)
- Slc25a5 (solute carrier family 25 (mitochondrial carrier, adenine nucleotide translocator), member 5)
- St8sia1 (ST8 alpha-N-acetyl-neuraminide alpha-2,8-sialyltransferase 1)
- Tead1 (TEA domain family member 1)
- Thada (thyroid adenoma associated)
- Tyw3 (tRNA-yW synthesizing protein 3 homolog (S. cerevisiae))
- Vav1 (vav guanine nucleotide exchange factor 1)
- Vcan (versican)
- Wdr37 (WD repeat domain 37)
- Xpo7 (exportin 7)
- Zdbf2 (zinc finger, DBF-type containing 2)
- ZNF248
